OCUM1_STOMACH
Homo sapiens, Harmonizome dataset CCLE Cell Line Proteomics

Diffuse Type Stomach Adenocarcinoma cell line (Cancer Cell Line Encyclopedia)

Link: https://depmap.org/portal/cell_line/OCUM1_STOMACH
Set type: cell line
Association: gene-cell line associations by differential expression of genes across cell lines
Measurement: protein expression by mass spectrometry

Genes (357):
DCTN5, CCDC150, FOCAD, PARP9, IKBKB, HIVEP1, NMNAT1, OTULIN, INTS3, NELFB, IKZF2, SPAG5, PKN1, CNTNAP1, SOAT1, PTGFRN, RTN4, EGFL7, GLRX, MOCS2, CENPT, SH3KBP1, MPDZ, CISD1, NTAQ1,
HDAC6, HSD17B7, WWP1, EFCAB14, YIF1B, GOSR1, TGFBI, USP48, FRMD4A, NCKIPSD, MAP3K20, NUDT21, KIF3A, SRFBP1, KANK2, ARHGEF28, TRIP13, RXRB, PRKDC, CDC42BPB, FANCD2, TSR1, GLDC, MEF2A, CEP89,
TRIO, ID3, RSBN1, CSNK1A1, CRTC3, CDK9, ELP6, NAGK, MTF2, CDK19, DHX29, PIAS1, CENPQ, GCDH, KLHL36, ZSWIM9, LRRC8D, BAZ1B, TCOF1, POFUT4, CA8, CHMP2B, COA1, PTRH2, DCTN6,
METTL14, LAMA4, WDR1, CCDC32, SYNE1, NUP188, IP6K1, OAS3, CARD8, PLK1, CCDC14, SDHAF2, ITGA6, DRG1, RIC8A, TOM1L1, TMEM237, TSC2, SEC24C, MIS12, ZFX, DOCK6, MXRA7, SUGP2, EVPL,
VLDLR, CBX3, CASC3, MYO6, TNIP2, BNIP3, TBX3, NNMT, IFIT1, IFT20, PHF3, MRPS25, HNRNPR, SPPL2B, HYPK, CHLSN, CXXC1, PAIP2, RLIM, SMARCAL1, HMGN4, RASA2, SCAMP3, NUP58, ZNF414,
GPBP1L1, PYURF, ZC3HC1, CCDC88B, AFF1, JMJD6, FAM32A, MRPL2, LAD1, NIFK, ERBB4, B4GALT3, NUCB2, TM9SF1, MBOAT2, PARP14, METTL8, KANSL2, S100A6, SNRPB2, SLC12A4, FGD3, VIRMA, POLR2M, PSMA5,
EARS2, STAG1, EML1, HECTD1, TPR, MBOAT7, LUZP1, MRPL30, RNASEL, DGLUCY, HADHA, CHMP2A, NDC80, HIKESHI, KPNA2, TEAD3, TUBGCP3, MUC1, WRN, INCENP, MAP2, PAX9, TUB, SPART, STIM2,
SMC5, DNAH5, RBSN, SBF1, MAZ, ECHS1, YWHAB, ZNF362, PDZD11, FTO, VPS16, PCBP1, PSME3IP1, EEF1B2, CD47, EIF1AD, CASP1, FBXO22, EIF3K, SHPK, BZW2, ZBTB11, GCA, RAB13, RAB6A,
PSMD2, LRIF1, RDX, RAB33B, HLA-C, HEG1, POM121, RHOT1, RBM17, PHC1, MPHOSPH9, EHMT2, KLF3, GHDC, SOX2, RRP36, CMTR1, EFEMP1, OCRL, AAR2, ZNF385A, TUSC2, BCL3, BECN1, ZNF580,
APLP2, TUFM, DCTN4, MFN2, RPL22L1, ATP5MF-PTCD1, TEX2, LARS2, ALDH1B1, MSI1, LSM14A, RPL23A, UAP1, AHNAK, DSTYK, EIF3M, POT1, EFR3A, RTN1, MLH1, GAPDH, SENP6, GTPBP6, TOR4A, GNPAT,
PKP1, XPNPEP3, TSLIG2, GUF1, TBK1, CPVL, ITGB4, CUEDC2, LMAN2, PTGS2, RPL7L1, ARL2, ERI1, NPC1, SLC4A2, PMM2, NUDT4, RNPS1, HNRNPL, SPPL2A, ERCC2, WIZ, NDUFS1, NOMO1, RBM15,
ARFGEF2, MRPL45, IKBIP, SYMPK, LETM1, DDX55, PRR14L, RCL1, ANKHD1, RPP25L, ACOX3, VCAM1, RGS10, PLAA, EMC1, SLC1A5, PWP2, SGTB, TAF9B, ATP2C1, UBASH3B, PLIN3, PEX1, SMN1, NFYA,
ANKRD28, SNAPC2, PAK1IP1, SUZ12, TEPSIN, SMARCD1, ZKSCAN8, CCDC167, SCML2, TAGLN3, AGL, TAB2, CDKN1A, TMED9, TPI1, SCAMP4, BAK1, COL5A2, NLN, TAF6, NID1, UNC45A, RNPC3, NIF3L1, RPS27L,
TAF2, VAMP5, MEGF8, USP15, STING1, SCPEP1, ORC5, GNL3L, FERMT3, CNST, GLS, RBFA, DSG2, BABAM1, GMIP, CCDC134, MRPL55, WAS, PATZ1, PIF1, VHL, COMT, ABCB8, HNRNPA0, MAGEA8,
MAP3K2, KDM1A, ARFRP1, BICC1, RPUSD3, PRODH, MAPRE1
